Compound: isocarboxazid
Species: Homo sapiens
Database: DSigDB
Evidence: ChEMBL activity

Targets (1):
- CYP1A2 (cytochrome P450 family 1 subfamily A member 2): AC50 12589.2 nM
